# CTPS2

Organism: Homo sapiens
Source: miEAA, NPInter mature

microRNAs (11):
- hsa-miR-124-3p
- hsa-miR-128-3p
- hsa-miR-3120-3p
- hsa-miR-330-3p
- hsa-miR-373-3p
- hsa-miR-506-3p
- hsa-miR-587
- hsa-miR-600
- hsa-miR-616-3p
- hsa-miR-873-5p
- hsa-miR-888-3p
